Organism: Mus musculus
Source: Alliance of Genome Resources disease annotations
Evidence codes: IEA electronic annotation

Associated genes (8):
- Cav1 (caveolin 1, caveolae protein): implicated via orthology, IEA based on CAV1 (Hsa)
- Il2 (interleukin 2): implicated via orthology, IEA based on IL2 (Hsa)
- Jak2 (Janus kinase 2): marker via orthology, IEA based on JAK2 (Hsa)
- Kdr (kinase insert domain protein receptor): marker via orthology, IEA based on KDR (Hsa)
- Pgf (placental growth factor): marker via orthology, IEA based on PGF (Hsa)
- Stat4 (signal transducer and activator of transcription 4): implicated via orthology, IEA based on STAT4 (Hsa)
- Tap2 (transporter 2, ATP-binding cassette, sub-family B (MDR/TAP)): implicated via orthology, IEA based on TAP2 (Hsa)
- Top2a (topoisomerase (DNA) II alpha): implicated via orthology, IEA based on TOP2A (Hsa)

Further genes annotated to more specific terms (2):
- Cenpc1 (centromere protein C1)
- Fbn1 (fibrillin 1)

Disease: limited scleroderma
The least progressive form of SYSTEMIC SCLERODERMA with skin thickening restricted to the face, neck and areas distal to the elbows and/or knees, sparing the trunk. The CREST SYNDROME is a form of limited scleroderma.
Identifier: DOID:1577
Synonyms: limited cutaneous systemic sclerosis; limited systemic scleroderma; limited systemic sclerodermas; limited systemic sclerosis
Parent terms: is a systemic scleroderma
Child terms with annotated genes: CREST syndrome (2)
